SP5 (Sp5 transcription factor) (part 2 of 4)
Homo sapiens, TFLink, small- and large-scale evidence

Targets, continued:
FOS, PIGK, ZBTB7A, PDGFC, CHST13, SERPINB5, ZNF626, INCA1, LGI2, SPOCD1, EXOC2, INAFM1, EDNRB, NT5C3B, RND3, BLOC1S5, ANKRD28, GLUL, TRIM63, MDP1, TM9SF3, DHRS4L2, SMIM5, C19orf44, TRPM8,
ATP5F1B, PIGG, ARRDC3, PRPS1, IZUMO1R, ACIN1, CNN1, FBXO10, DMC1, FAF1, CDH3, INTS11, GSTM3, GSTCD, OGFOD3, SNX6, ALG1L1P, TRHDE, MAFK, ZNF462, KLK6, POLR2H, ABCB4, MTUS1, NPRL3,
MCC, PRELID3A, BTNL8, TXN2, TBC1D17, ZNF554, ARMH4, FAM222A, CDV3, EIF4B, MRM2, GPR12, PJA2, CMC4, RIPK1, POLR3D, JPH4, SHLD1, RPL35A, RPL30, CPNE1, GPR137C, ZSCAN30, FAM241B, CTSZ,
PLEKHH2, PLS3, CNNM1, DAZAP2, MED9, PDXP, ELOVL4, MFAP3, SPRY3, UTP3, PLK4, SEMA6B, FGGY, ORAI1, AK2, ANKRD53, SEC14L1, MFN1, MIXL1, PZP, LSM14A, EME2, GOLGA8B, NPAT, CFAP20DC,
CNR1, ETFBKMT, ACAD9, LARP7, KIF26A, ATP6V1F, CCBE1, ARPC2, KCNB1, MRPL55, SAMD15, ZG16B, PLLP, CRHBP, TCEAL8, SNRNP200, HUWE1, GBF1, PGM1, PET117, NSMF, NCK2, TMEM233, POU4F2, KDELR1,
NRG1, NOL10, WNT11, C16orf86, UCHL1, RUMY1, COG3, NUP98, SIRAL1, NEFM, CNOT9, SUPT6H, SLC20A2, TERF2, GDI1, TTBK2, TMEM130, GPATCH3, CENPS-CORT, EIF4A3, SOST, MAP3K3, MAPRE3, PSPH, ZDHHC21,
CYP2B6, ALG6, SOWAHB, ZBTB34, BCLAF1, PHC1, SINHCAF, GFER, ORC6, TLL1, ZNF837, TRMT2A, SPATA2, ABHD3, BCL2L13, CLCN7, SLC25A48, OSR2, PRDM11, HTR1E, FBXL17, NOTCH2NLA, NEU1, MED7, DPY19L4,
MTMR2, PRPF40B, ERCC6, SLC38A7, NKPD1, C17orf107, MYO10, PPP4R2, STRC, FHAD1, HSF2BP, ZNF596, ATG4B, KLHDC8A, RUMY4, PRTFDC1, SORL1, TERT, POLR2B, TANGO6, GPR85, RAI1, NXPH1, BORCS7, L3MBTL2,
MS4A15, KMT5A, IPO4, RAX, NTMT2, SNRK, MRPS18B, CPSF4, SULT1A1, BHLHA9, VPS37D, PANK2, ZNF532, TADA2B, SRPRA, SERAC1, GNA12, TMC4, COL1A1, HNRNPH2, ADAT3, FAM135A, EFNA1, NEK3, CEP89,
CDCA7L, RYR1, MAX, ATF7IP, SMDT1, GOLM1, SPG11, CLPTM1L, TMEM62, LIMS2, MT-CYB, PDSS1, RAD51, TFG, CDKN3, DPF2, FRMD4A, PYCARD, LRRC34, CCDC13, FXYD6, KAZALD1, PNKD, KPNA2, F10,
PRKAA1, CTF1, LPCAT2, TRADD, ZPBP, ACCS, KIF4A, TDRD12, XPR1, UBA2, CETN3, EXPH5, CDK10, ALX4, UBE2B, RBM4B, TMEM259, PIGB, KMT5C, CPTP, GCSH, MELTF, P3H4, PLEKHF1, ZBED11,
IGLV6-57, KCNT1, ZDHHC9, ATG4C, FBXO33, ZNF695, INKA1, SLK, ARHGAP17, POLR1B, SLC25A15, SH2D5, PRF1, DOK4, NMRAL1, PHLPP1, POLR3C, PRSS8, LAMB2, SDK1, HAT1, AVPI1, GPATCH1, LEF1, MRPL41,
PTGER2, PA2G4, UNCX, SPAG17, ERO1B, NCOA4, KRABD3, IVD, VAV3, ZNF276, COA4, TRPM6, ANKAR, HIF1AN, EPHA1, MIMS2, ATP8B2, CNNM2, PLEKHA5, NDUFA13, APOF, JMJD4, CPEB3, CBX2, DNAAF9,
GAL3ST3, CCDC33, ZNF879, SFXN2, SLC66A3, FAN1, RNF111, AQP1, CCDC9B, IFT140, HMGB3, CBX1, RAB4A, GOLGA6L7, LY6L, DNAH10, VPS18, SOX15, SELPLG, LRRC28, EPHX3, THBS2, FBXL18, C22orf46P, POPDC3,
SH3KBP1, EIF1, FAM131B, SLC71A2, EGFL8, PBDC1, NALF2, TEX22, PPARG, OLAH, SKIL, CCDC112, TRAPPC1, FHL3, NRDC, ZNF713, CDC123, TEX2, ANKRD13A, FADD, ARL5A, CXCL12, ESR2, ANKS6, LARS2,
PTH2R, GTF3C2, PAAF1, HEMK1, CACUL1, XRCC6, SCAND1, FGF20, TRAPPC13, B4GALT3, C7orf57, SEC23A, DHTKD1, SLC30A5, SEPHS1, SEMA4D, VPS13C, VWA5B1, CDK5, VEZT, PIGT, HNRNPF, TNFAIP3, TWF2, APOBEC3G,
PEDS1, WASF1, NODAL, SLCO2A1, MROH6, PCBP1, TCOF1, GAS2L1, ZNF518A, TIMM17B, PRRC2A, ZNF449, FER1L5, SRSF4, ADHFE1, CCDC85B, VAC14, SLC12A1, SLC25A12, PLXDC1, TEX26, DACH1, LRRC8A, DPF3, SEPTIN1,
SPSB2, DOCK4, LTN1, GXYLT2, ZNF416, ADAMTS17, OTOP2, SNX31, RAB3B, RNF128, LTBP2, ZNF574, TIGD1, RASA2, NKIRAS1, BACE2, CDCA3, ZNF383, HGH1, USP32, CNNM4, TRIOBP, ZNF484, PM20D1, GUCY1A2,
CTBS, RNF8, ING1, KNSTRN, LEKR1, METRNL, AIPL1, CRIM1, BMPR1A, YIF1A, ANKRA2, UBE2F-SCLY, DLGAP3, INHBE, SHQ1, KDF1, TBC1D1, ZNF438, KNL1, VAX2, C3orf38, PIGBOS1, AMPD2, PHTF2, KIAA0232,
KIF12, PITRM1, RFESD, STING1, SLC22A11, MCM2, EIF3B, SOCS7, FN3KRP, ABCA5, NAV3, MRPL28, ZNF75A, HRH3, CTSA, DNAH1, IQCN, DDX5, MIER3, SF3B1, GON4L, ZHX1, ENTPD1, EIF2AK2, UBE3B,
CAPZA1, SLC9A5, BET1L, RNF175, RAB3C, POU2F2, VANGL2, SPCS2, NRGN, DGCR2, EPM2AIP1, LRRC4C, TIPARP, GRIPAP1, PIM3, ZDHHC11, CDKN1C, CPA5, PFDN2, GEM, JCAD, MT-CO3, ZNF335, TTI1, PODNL1,
ZNF697, CDCA5, NAA16, CARMIL3, AP4B1, ALKBH8, SYCE2, SEMA4C, STARD13, NDST1, RAD51AP1, C18orf32, DKKL1, MRPS17, MRPS24, RNF123, KLHL40, IL20RA, EXOC8, IREB2, SNTB1, BICD2, CEP76, HSF2, RIPOR1,
PRPF40A, ARHGEF16, PNRC1, PHIP, RPL36A-HNRNPH2, NEUROG2, TARDBP, ZNF778, GLIPR2, NOP14, ZNF774, NEMP2, TESK2, CLIC3, ZNF526, ETHE1, KRAS, FAM168A, TP53BP2, HIF1A, RHEBL1, SH3PXD2A, CNOT12, PLCB3, FBXO7,
GRIN1, HSPE1, ZFYVE21, TEKT3, MYOF, MEX3B, KIF6, SLC25A35, C1S, ULK2, NUCKS1, SLC4A11, INTS15, MARS1, NPW, SAXO6, POT1, PKD2, MYBBP1A, OPN5, ZNF185, HARS2, C1orf198, RNH1, RAB40B,
ZNF184, LASP1, MCAT, MOGAT3, MT2A, C12orf57, LRRFIP1, ERLIN2, NOB1, LXN, BCAT1, KRT31, EIF1AX, ACO2, PFDN1, ANKRD29, MLF2, SCAMP3, MOAP1, NTAN1, BBC3, NOC4L, TFDP1, LIN9, TMEM115,
TBX3, FOXRED2, NCSTN, TMEM18, IFT46, GJC2, NUDT10, DSCAML1, CCDC38, CHN2, CYP27A1, DES, PDIA6, HSD17B11, SHISAL2B, GALR3, CRYGN, WNK2, FGD1, TAB3, GINS1, MAFG, COX19, CDH1, RABGEF1,
ANGEL1, NEXN, POMGNT1, TNFSF12, SAMD4B, TRAPPC8, DHX30, FZD10, SYCE1L, C9orf152, CD247, STRN3, RRBP1, MRPS25, KAT5, ACSL4, POU3F3, BTAF1, SPAAR, UGT8, AQP10, ADGRV1, CPAMD8, RPUSD3, RNF19A,
STON2, INPP1, SYNJ2BP, SNAP23, CLIC4, MUC22, FNDC3A, MAOB, SPTLC1, ZHX3, ARHGEF5, RBMS3, TOP6BL, BEX3, ARMC9, LPCAT1, MINDY4, TEX54, AHSA2P, GNPNAT1, PCDH12, ARCN1, C22orf39, TMEM79, ARHGAP12,
SLC25A36, SPSB3, FGFR2, LAMTOR3, PMEPA1, HACE1, SLC51B, CCL20, ALDH1A1, PPP1R1B, ZNF324B, HFE, SYTL4, VASP, AK9, CPNE5, WBP1, CSTPP1, SMAD9, CHST15, NIPSNAP1, SLC51A, EPS8L1, RPAP2, CENPV,
NOTO, POLH, CDK5R1, TRIM16, MCM3, MTMR4, LHX2, PXT1, ENTPD8, RNF139, NID2, FBXO42, MYO1D, WDR46, SKP1, CHMP1B, MCCC1, AASDHPPT, TMTC2, MRPL12, ZFYVE27, RANBP10, MAP3K9, FERMT3, PSTK,
DYNC1I2, ZNF788P, CCDC69, LHX8, HAUS8, FAM43A, SLC8A3, ENPP4, WDR93, RIMOC1, EFHD1, TAF13, LRP10, KIFAP3, CACNA2D1, TRIM46, MDH2, CIAO1, SIRT5, MYO7A, HTR3C, CLTCL1, KLK9, SNTA1, CES1,
NDNF, TMEM150C, WDR47, ARMC1, PAM, TMTC1, CXCL17, SUPT16H, RPL41, LMO3, PRICKLE1, THAP2, PIGR, ZNF142, PSMD6, CAPZA2, CIRSR, RASEF, GSG1L2, PLEKHB2, P2RY4, PEX11G, KRTAP12-1, TMEM35B, LCORL,
JAK2, ESRRG, USP8, BEND6, DTD2, SNX33, LRRFIP2, CALR3, PIP5K1B, ADGRL1, CD320, SPART, DDR2, FAM219A, FYN, FLOT2, EVL, CFAP20, SH3GL1, DOC2B, TAB1, CST5, CNBD2, PYROXD2, KPNA5,
ABCC9, AZGP1, CASP8, LEMD1, PKLR, C9orf50, CD6, EFNA4, PIK3C3, MSR1, ZNF510, HERC5, CHST4, RNF130, C1orf210, ZDHHC1, LSM4, ARRB2, LRP3, RASGRP4, GLA, ZKSCAN4, PCMTD2, TSPAN15, GAD2,
NPC2, FNIP1, ZWINT, RPL24, FGF12, ALG8, SAP30BP, ZNF547, SIX1, OXSM, KHK, PRSS50, UHRF2, GTF3C5, XCR1, SANBR, TAS2R1, FSTL5, CSRNP3, LGR5, SMG8, UBE3C, LRRD1, TCF25, DAD1,
SIRT3, ICAM1, SAMD4A, ABL2, STOML2, MRPL44, DROSHA, DNAJB1, UBXN6, RABL2B, ZNF598, PRKAA2, ZNF321P, RO60, OCLN, RNF24, PRDM6, SLC34A3, SCLY, GSTM4, RASD2, UGP2, USP37, BCL2L11, SHOX2,
XRN2, EIF3G, SMOC1, AP1S1, SOS1, RNF157, HSPA13, CCDC34, HERPUD2, UBN2, TEX51, KCNC1, PTPN18, KDM2A, MID1, LY6E, RTL8C, AHNAK, LMAN2L, CHST12, SERTAD4, AK3, SLC24A1, SLC25A46, MCOLN1,
IRX5, ARMC7, C3AR1, BORA, NIPAL4, SDHA, TGFBRAP1, CD74, SMC1A, ALDH6A1, TET1, PABPC1L, TPH2, SLC1A5, FFAR4, ARHGAP4, PABPC4L, FNDC5, USP24, MBOAT1, PRDM9, RPLP2, MED1, BLTP2, SFSWAP,
ABCA2, RICTOR, IGF1R, RDX, FOSL2, HSD17B14, VEZF1, HCFC1, AKAP8L, CENPO, PFKL, COL16A1, PRPS2, DLST, DGKD, ELOVL5, AGER, LRRC57, ROBO2, CCNT1, IL10RA, VPS4A, MZT1, RSPH3, MAVS,
C2orf15, TTC7B, COL8A1, RPGR, ITPKC, ARMCX2, TRIM39, TXNRD1, LMAN1, RAB22A, ZNF581, LAMTOR1, COMMD1, TMA7, CFAP74, GABRA1, AMT, FAT1, PIGX, GEMIN6, RNF144A, NHLH2, EHMT2, LPGAT1, TMEM106C,
OPA1, ZNF785, LRRC8D, CLMP, PPIL4, RPL11, HSF4, SOX8, STARD7, CHAF1B, SEMA3B, OSBPL6, GRIP2, RABEPK, DLGAP5, PEBP4, ANLN, SECTM1, PIP5KL1, VSIR, TAF6, SERPINA11, SERPINB6, H2BC4, ARHGEF6,
PSTPIP1, HMGN4, PASD1, ARV1, DRC12, CLK2, KCTD11, AMER3, CREB5, CSH2, GEMIN8, ZSWIM4, SLC35A3, NUP133, TRPT1, TENT4B, SLC26A8, TMEM170A, SYNCRIP, RAB7A, GOT2, MPV17, PIERCE2, CCDC163, ASPSCR1,
INPP5D, DDX24, DIP2B, PSMB9, PTX3, SUPT3H, TTBK1, PRXL2A, C1orf35, KCTD20, MAD2L1BP, PLA2G4B, PTS, SLC22A17, PPP2R3B, EFHB, RPS26, SDR16C5, SEMA5B, GCNA, CDCA7, C11orf65, AIF1, PTK6, CDADC1,
RAB3D, CHRNB4, CDK19, BABAM1, TRIP11, CD79B, PCMT1, ONECUT1, CFDP1, CD151, ELMOD2, ARHGAP27, NR5A1, FASTKD1, AP3B2, PPT2, TMEM119, KPNA1, CDYL, KCNK2, KLF8, CDH8, SC5D, KPNB1, RASA1,
DEDD, RPGRIP1, PAX6, HCCS, TRAFD1, CNGB3, ADGRB3, SSX2IP, EEF1G, AMBP, CCNK, DONSON, NEMP1, IFITM3, BCL2, BTBD16, LTB4R2, SPATA12, CUEDC1, PPP1R3D, PACRGL, UPB1, STT3B, ABLIM2, MOB4,
SH3PXD2B, NES, MPPE1, ADNP, SLC25A10, PTOV1, SLC26A1, TMEM218, TTC22, SHISA5, KCNC3, TSLIG3A, CD81, CWF19L2, ANKRD35, KIAA1191, PALB2, CASP7, SLC22A15, CMTM4, ZNF106, CFAP418, NDUFA7, SEMA7A, ACTA2,
MED31, MKRN2, KCNH4, SPATA31J1, HIRIP3, CAV1, CYB561, AGAP1, YLPM1, DCXR, ANKRD52, GALK2, FUT6, VPS72, CEBPG, ZNF672, LRRC46, COL6A1, ASF1B, C6orf136, RFWD3, IGLV1-51, SHLD2, RMDN3, SLC25A42,
DMGDH, PLIN5, MCMBP, DBI, BPNT2, NPTN, DPYSL3, TUSC1, CXorf58, NOX5, ATP2C1, CTDSPL2, TMEM39B, FBXO44, BCAS2, PTX4, ANKRD20A8P, PAXIP1, NRN1L, CD83, RTEL1-TNFRSF6B, ZAP70, ZFP1, SUCLG2, KNCN,
COL21A1, ARPC3, NTRK1, SACK1H, POLR2E, SLCO1A2, LINC02693, PITX2, DHRS3, EXOC5, CHCHD7, RPS16, NEURL1B, TYMP, DLC1, RAD51AP2, CHRNA4, VDAC2, BRAF, PTBP2, GASK1A, CHD5, CHCHD10, NDST2, NDRG1,
IRAK1, UBE2L6, CIMIP2B, C16orf95, ANXA5, RPL22, TRA2A, RETREG1, CORO7-PAM16, KCTD13, NT5C, CHAD, TIPRL, FLYWCH1, MT1X, SMIM10, FBF1, SLC22A14, RFNG, COG8, CPSF6, DYNC1LI2, ADD1, CHCHD5, TTLL6,
SIRPG, MAD2L1, AHCTF1, PIGL, HLA-G, NUP93, JARID2, PCTP, IMMP1L, NNT, JAM3, LRRC74A, DRG2, NANOS1, ZNF737, IMPACT, CHRM1, TRIM13, MDH1, ANKRD1, TRBV6-5, ITK, TADA1, TMEM225B, TRAPPC9,
ACOT8, E2F6, FDFT1, RBFOX3, MICAL3, CHAMP1, ZNF513, INAVA, FKRP, SLC30A1, FOXD1, USP36, KDM4D, MROH2A, CFAP100, VKORC1L1, PI4K2B, CHST3, SBSPON, HELQ, RBM12B, CSPG4, P2RY11, STK4, CEP290,
CTXN2, METTL27, TRAF1, SPTBN2, SFTPD, WDR36, SYNGR3, PPRC1, RMI1, CDC23, KIF11, TRAIP, SPA17, COPB2, PXDC1, GCNT1, NPHP3, NSUN2, PRKAB2, SMG5, TMEM151B, CASK, USP4, RPRD1B, TNIP2,
TMEM245, PTK7, FAM3A, ERRFI1, HOXB9, FOXRED1, LCN10, LMF1, ETV2, RCC2, RIF1, CNTNAP1, SLC16A13, RALBP1, B4GALT1, ERICH5, COX5B, TELO2, DHX36, TTC16, ZMPSTE24, GLIS1, FBXO32, DPY30, ZNF608,
KLLN, NDUFA10, TMEM269, CHGA, PPP1R26, PTHLH, DTWD1, EMD, CFAP65, TRBJ2-7, R3HDML, SPECC1L, TIRAP, FAXDC2, ZNF841, CYP2F1, CADM4, BLVRA, CES3, GJA1, ADH5, ZNF284, DUSP12, EFCAB11, CREBZF,
ZNF367, RP9, WDR5, ZXDC, CDH5, ADA2, NFKB2, ONECUT2, TCN2, TLX3, TNFRSF10C, PSG4, RIN3, REM1, KPNA7, ATP2A2, FAM217A, ALDH5A1, RCSD1, SCO1, GP2, SRARP, USH1G, C9, ARHGEF3,
SEZ6L, IL17D, KYAT3, HOXB3, TXNRD2, CFAP43, BMP7, NUCLEOLIN, PAAT, CLIC1, KDM5B, NDUFB3, MRPL27, IGFBP4, APOBEC3D, ERI1, ZFC3H1, CKAP2L, LAMA3, CEP192, UNC5B, TMEM185B, ARL13B, KCNV1, OAZ1,
SVIP, LINC02961, TMX4, SMARCAD1, TBC1D20, LRFN5, PPP1R2, BAIAP2L1, RRP1, COPZ1, WASHC3, NCKAP1, HOXA5, SMARCA1, RBFOX2, NPHP4, SLC35E2B, EPHA7, SKA3, BATF, PIGO, UBAP1L, RALGPS1, ARHGAP29, CCDC9,
ATOH7, DBT, YIPF3, BCL2L1, CCDC80, CRHR1, NAA20, MRPL20, TAF1D, LIMD1, APAF1, APOL3, NOXA1, ARMH1, DBNDD1, PIBF1, FRG1, GPC5, TRIM28, STC2, MICAL2, ARHGAP22, LRFN2, FBXL15, FAM114A1,
STYXL2, SLC1A2, ZNF540, ALDH3A2, CXorf38, PPP1R9A, DDX1, IL27RA, ANK2, AKAP11, LSM12, INPP5A, TMEM144, CTCFL, SLC35C1, FANK1, KANK4, CSF2RB, SCRIB, SULT1C2, ZSWIM5, PROX1, C8orf58, THBS1, METTL2A,
RETREG2, AFP, NNAT, NETO1, CACNA1D, INPP5J, C18orf21, MTX3, FAM161B, SFTPB, CAB39L, ABCB10, RC3H1, SULF2, MIDEAS, RDH14, WDR27, UBIAD1, ZNF443, AZI2, MXRA7, PDE3A, LY6G6D, MAP2K3, PABPC4,
OPHN1, TAC1, MDN1, SYK, HSPA5, HM13, TRAF3, GNAT1, SEC22C, TBR1, FAM111B, MED13L, PREB, HHIP, ADCY9, RABEP2, SLC12A2, CD55, BTBD19, BAK1, DENND2D, PIK3IP1, DDN, ZNF507, TMPRSS5,
CD300LG, ITIH4, VWA8, POLR2M, DENND4A, DBNL, SYT8, GLB1L2, PPP1R42, CRELD2, PDE7A, SH3BP1, SLC5A3, ADA, SCARB2, RAET1G, ITGAX, TRAJ27, DNM1L, TNFRSF1A, CEP85, IL20RB, KRT5, TRAPPC4, CST4,
ITGA10, UBAP2L, SENP2, TSNAX, AKIRIN2, DNASE1, MRPL48, ULBP3, CILP2, SNRPD1, LINS1, RACK1, CARD8, FOXN2, PAXBP1, TAF6L, VAMP4, DDX60, MRPS18A, PML, EIF4ENIF1, APOA1, TAF15, RFX5, C1QBP,
LPXN, RPL26, FTCD, PKN2, RGSL1, NAB2, ZNF589, SLC44A2, PGR, CDC25A, SLC7A6, BORCS5, SFXN4, TMEM123, NFE2, ZNF429, WDR7, CYREN, CIRBP, EXOC3L4, LARP1B, COASY, NAA25, CD22, C5AR1,
MBD5, MAST2, PLB1, SPMIP3, GSR, POLN, PDS5A, INSM2, FLT3, MUC1, MSL1, DCLK1, CIMAP3, MAN1B1, JOSD1, LIPA, DIPK1A, MCRIP1, INO80B, TNRC6B, PTCHD4, SPC25, CHD7, SLC38A1, LRCH2,
JAKMIP1, ARHGEF19, POLR3F, NEUROG1, SMARCA4, DOK5, ABCC12, SPNS2, MAGOHB, PNPLA6, PPFIBP2, TMEM169, LRP12, NELL2, ADGRF3, DHX58, PCDH1, CD52, DDB1, NME6, ACACB, CUL4A, SFN, BAZ1B, CRYGD,
PILRB, ITIH1, DCUN1D5, FAM89A, BAIAP2L2, CTXND2, CTDNEP1, TRIM15, SNRPD3, RNF168, CFAP52, NFE2L1, ZNF836, PSAT1, SH3RF1, DPEP2NB, MAP6D1, NAT8, TMEM231, MN1, CSGALNACT1, SCARA3, MTHFSD, MAGEC1, TRPM2,
PARL, LLGL1, NRXN1, SERF2, NDUFB8, ITFG2, UQCR11, CRKL, GLRX2, PRKCSH, NEIL2, MYOZ3, POLI, NRBF2, SIGMAR1, SPRY1, IRX4, NDUFS3, ADCK5, EXOSC6, TSLIG1, GLG1, MAP3K4, ARPC4-TTLL3, DNAJC24,
RNPEP, PLCE1, CYB5A, SNX3, BIRC3, DOK7, PDPK1, LDLRAP1, CLVS1, PITPNB, TUBA1B, LEAP2, SLC16A5, TRBV7-9, RNF121, PRR5-ARHGAP8, OSBPL9, SLITRK3, FOXS1, PRRT1, FBXL12, ZNF860, CD101, INKA2, MTERF3,
RBM45, TIMM9, CLBA1, FBXO41, TMC8, BEGAIN, C6orf120, SLC22A7, ZNRF3, TEFM, GDPD1, SYNDIG1L, CYB5D2, SH3TC1, TET2, HS1BP3, FKBP14, CNGA1, SMC2, ACHE, NAA35, ANO4, RARG, B4GALT7, NHP2,
TMED10, OR5V1, ZNF550, ADAMTS10, SERP2, PJA1, GMPPA, CHURC1-FNTB, ERBIN, MRPS16, PLAAT3, AUNIP, PCNX2, AP1AR, ARHGDIG, MBOAT7, MSH5, ARSB, SLC35A1, IPO7, SEZ6L2, DBN1, PRMT3, ETV1, TMEM178A,
SLC16A11, CLASRP, SAMTOR, FOSB, MAP2K1, SGTA, PEMT, SLC38A10, DRC11, TMEM78, TRMT6, NOL8, CCDC7, DGLUCY, PTPN23, ACP3, PDCD6IP, KLRG1, CACFD1, MIR9-1HG, BIK, ACAP1, COX8C, TMEM14C, MCEMP1,
BARX1, CXXC4, CSTF3, USF1, COBL, LINC02881, CISD3, CLVS2, CTNNBIP1, EIF2AK4, TENM4, PSMA7, GABARAP, RBM24, ZNF7, ZNF101, PTP4A1, FXYD1, AP4S1, PITX1, ZNF48, CFB, UNK, EPHB6, DHDDS,
PAQR7, BMERB1, VIPR1, P2RY2, DRAM2, MEF2B, TULP4, ANAPC5, COX18, JMJD1C, CA14, CCIN, WHRN, NUMB, LIM2, GPM6A, SLC39A4, RPS15, XPNPEP3, PDP2, SLC35D4, MLX, CST2, ZNF20, KALRN,
TXNIP, INIP, ANGPTL6, LARGE1, SHC1, YWHAG, MEGF8, BBS12, CDC5L, HNRNPUL2, ACTR3, TMEM69, LMNB1, DUT, GRIN2B, CDK5RAP3, TRGV2, NECTIN2, AIFM3, SNX8, NPEPPS, B3GALT4, ABCA4, MAG, YWHAE,
POLG, RARRES1, LRRC9, KCNMB4, BARX2, PHC3, ARID4B, TMEM178B, GLYCTK, NEGR1, PSG2, KDM1B, ADAMTS18, HDAC3, GRIN2D, CCSER1, NBDY, SCN5A, SMCO4, PRRC1, GFRA2, NLRP14, COL19A1, FLVCR1, CSGALNACT2,
TMEM140, ANK1, MYO18A, ZC3HAV1L, PJVK, PITPNM3, IRX3, SMPD2, PWWP3B, CUL1, NEDD4, CCDC160, MIF, PLA1A, ZNF12, ZNF213, MIA2, LAMP1, CPE, DNAJC12, RFX2, TMEM37, HACL2, MRI1, PTGDR2,
CHKA, JOSD2, ZNF16, KIF2C, IGSF21, UGT3A2, RNF122, ADCY5, PEX2, HNRNPM, SEMA6D, TIMP2, RPS27A, C19orf47, RBL2, SEPHS2, PILRA, PTPRG, ADGRG7, OSBPL2, PCBD2, LYPD1, IL18, CC2D2B, SPIRE2,
VAT1, UBE2J1, BHLHE23, APOB, ZNF19, TJP3, GFOD1, GRM1, ABI2, LRRN1, CELSR1, SHF, MMP2, GATA2, RNF216, RBM22, CSE1L, CSNK2A1, ATXN1, ZSWIM3, RANGRF, TAMALIN, AKAP14, SLC25A37, CPEB2,
DFFB, BCAR1, HMGN2, CNOT6, CRCP, TMLHE, CNPY2, RRP1B, USP35, KLHL36, COPS7A, EIF4EBP3, CRABP1, RPL27A, CRISPLD2, PISD, EGR4, TRIM59, MCTS1, SLC13A5, RFPL2, DGKA, SDCCAG8, AVL9, NUDT4,
RRM2, NSRP1, BRWD1, FBLN1, PRAP1, S100A4, KIAA2012, WDR3, FXR2, PRPF6, BCL7C, SF3B3, NUDCD1, ACADVL, IL3, NIM1K, MARVELD1, REPIN1, PSMD4, SLC19A2, CITED2, SLC6A15, MXD4, SDE2, ARHGEF37,
MRPL1, CAPZB, PALLD, POLE2, BMPR2, NOL3, RAB30, LCNL1, DAB2IP, ADAMTS1, RPS15A, MFF, ZNF517, WWTR1, CERS5, RPN2, AADAT, RBMS1, CUL4B, H2AZ2, ZNF175, PCLO, BCAR3, PMM2, PINX1,
PPP1R7, NEK9, TMEM41B, SLC37A1, PKP1, KIF20A, ADAMTS5, RABGAP1, TRAJ39, ETNK1, CCDC181, RPLP0, PITPNM1, MPP7, ENO4, SKP2, ELL, PLCG1, CD226, SVOP, CACNB2, LOC102724594, TMSB4X, ZNF227, WDR49,
CYP2S1, SEC63, C6orf58, C4BPB, NMT2, MFAP3L, DUSP5, FBXO30, TIMCC, FAM86B1, TXNL4A, ARAP1, PAQR9, PNPLA8, HSPB6, SLC25A52, SLC2A8, ATAD5, NAA50, TAF1C, CD248, NXPH3, TCF7L2, B2M, AP3S2,
PRICKLE2, ANGPTL1, ECI2, RBM20, DAP3, CYP21A2, C5orf63, TFCP2L1, LSM10, WDR31, TAGLN2, CERK, EIF4E, TIPE3, OTOF, MNMIP1, TMEM223, ZNF423, OCC1, XPNPEP2, PARD3, SZT2, TLR5, NDUFC1, GAS7,
TNFRSF10A, ETV7, KDSR, ZCCHC10, OSBPL5, NFIC, LAYN, FBXL3, CCDC146, PEDS1-UBE2V1, CA5B, URGCP, GATC, NUDT13, PDRG1, SLC35D3, WNK3, NBEAL1, GNPTAB, RPS14, DTX2, CX3CL1, GMFG, SS18, HK3,
PDPN, DPH3, BTN2A2, MBNL1, ZNF143, CSMD2, RPL22L1, MIR1915HG, KIRREL1, NICOL1, CEMIP2, DUSP6, RAB11FIP3, CCL3, PARG, QSOX2, HOXA10, QRFPR, AXL, DCUN1D3, PROSER3, RNF227, SEPTIN9, PSENEN, INSRR,
C16orf46, MTF1, PSD2, EIF4G1, SPMIP6, WDR70, F2R, DGKE, MKLN1, ATP13A4, ZNF333, NTS, GNA13, HSD17B12, SYT7, RECQL, ATP1B2, DSEL, DHX29, JADE2, ADGB, HMGB2, CLMN, NHLRC3, ITIH5,
MT-ATP6, RAD51D, ADGRG1, CCR8, MRPL58, ZMYND10, DOP1B, PAK1, BSND, CMPK1, ANTXR2, ZNF740, ARID4A, STOM, CTDP1, TRAPPC6B, LGALS3, PMS2, GBX2, PCED1A, FAM186A, ZCCHC8, MICALL1, UAP1L1, AASDH,
IFT80, KIZ, MED4, CROCC, ARMC3, NAA10, AMOTL2, ZNF575, HMCN1, NPTXR, BLOC1S6, COX6C, KRT19, ACLY, PANK4, DGAT1, CENPU, CCL24, AMPH, ZNF562, NIN, TMEM161A, RRP36, DUSP23, SPATA1,
DDX56, POLR3G, NUDT8, STAT1, GLCCI1, DHX16, FBXO24, SAP130, ARHGAP9, NGDN, ADARB1, SHISAL1, SORBS1, SYPL2, PGAP2, RNF144B, SASS6, FHL1, LEMD3, PNPLA3, ZNF287, HYLS1, NXPH2, EPHA10, OSBP,
TOX3, SLC31A2, CAMSAP3, PDXDC1, ZNF862, MVP, BBOX1, TCFL5, H6PD, SDR39U1, NOL11, ANO10, CLASP2, GALT, TRAV17, ATMIN, PALD1, KLHDC3, CALHM2, DCHS1, IFNAR1, RNGTT, PHAF1, FTSJ1, DNAJB11,
TOX2, HSPA4, ASAP1, PGAM5, FRMD3, CNBP, ARPP19, HEXIM1, SELENOV, RFPL1, ZNF71, LDAH, SSPOP, SCN10A, THRA, GRIK5, CPED1, HMX2, FZD5, UBTD2, KCNJ6, OVOL1, TMEM175, KCNQ3, IGHD6-19,
RNF31, NTN1, MXD3, BOLA2, IFT74, RPS19, FLT4, ANKHD1-EIF4EBP3, CCDC24, GOLGA4, SYDE2, FANCD2OS, TRIM40, CRCT1, VTI1B, EPRS1, PAX3, ZCCHC7, ING4, TNK1, SNX5, EMILIN2, GEMIN4, MTNAP1, F2,
ADIPOQ, FGL1, RPS7, CEACAM7, GTPBP10, CENPN, SCAI, CWC25, RFX4, LRRC49, SH3GLB1, MAMDC4, CCL26, CCDC183, ZNF70, COL4A3, KDM4B, RIOK1, SMIM10L2A, MAPK1IP1L, ZNF77, TMED9, MLST8, ZDHHC20, PSMC3,
ALG1, ELP3, B4GALT4, CTCF, BIN1, CHRNG, FIBCD1, SLC43A2, MACROD1, ZFAND3, ANAPC4, LTBR, PI4KA, UBE2L3, ZNF395, SRD5A1, IQCC, ITPRIP, ARF6, NIPSNAP3B, NEDD9, RBBP4, TBL2, UQCC4, GPAT3,
SSR4, TEKT5, IL17RA, RAB6A, ZNF658, PC, CENPK, RUNX2, HYCC1, TMEM82, SMIM43, SPATA17, TTLL5, PPP4R1, RAB11FIP1, CKAP4, EPOR, TAF9, PPIF, NCAPH2, HRK, FUZ, MCU, TRIM35, DSC2,
ARPP21, GET3, GPRIN2, BCAS3, EDN2, NGEF, CEP19, NBPF11, MBLAC2, CCDC194, ZNF511-PRAP1, RBCK1, FFAR1, NPM3, TRA2B, PSEN2, PECR, CDC14A, PPTC7, EBF1, IFI27L2, CACNG6, C1QL1, LRP2BP, TRAJ56,
NKX2-5, HJV, MYC, IDH3A, NCOA3, DORIP1, SNAPC4, PVRIG, SHARPIN, ZNF398, SLC60A2, DTX3, CDK6, SCNN1D, DOK6, THBS4, KLF7, COPRS, VEPH1, MRPL50, RTCA, FAM117A, PRDX6, RFXANK, PHF6,
ARHGAP35, MLXIP, AGPAT5, GTPBP6, NCOR2, PI4K2A, RXRA, BMP4, DNMT3B, STX8, GMCL1, CNTNAP3, AGFG2, PTCD3, STK38, ALG13, FLRT2, GPHRB, RNF220, RAD18, BFAR, TAF5L, SLC19A1, ACAD8, IKZF2,
AGAP2, GPX4, CYP4F11, HCFC1R1, NR2F1, UGT1A6, CCDC136, BCAT2, UPK3BL1, ZC3HC1, PTK2, ST3GAL3, TNFSF13, GSKIP, KNTC1, ANKRD16, UCKL1, ZNF668, MBNL3, EIF3I, ATXN10, ZNF202, CCL17, ALDH4A1, SH2D4A,
ZBTB1, HPX, FCHSD2, TSACC, SLC67A1-AS, MYH14, CERCAM, MLH1, DHX33, CCDC142, TXNDC17, KCNIP1, B3GAT1, C4orf46, ADGRB2, POLR2L, TBC1D8B, PTPN21, FAM187A, RTKN, HP1BP3, UBXN2B, TBC1D9B, KLHL32, CLDN19,
FNTB, ANKFY1, PCOLCE2, TOMM22, POLR2F, FLRT3, IFNGR1, ATP6V0C, VMA21, NME9, TULP3, NHEJ1, SLC4A3, KCNQ1, DAAM1, HIBADH, ZNF254, GREB1, TUBB6, TAAR8, FYB2, C1QL3, NUDT17, PHF10, TEC,
RCOR2, TNNC1, H2BC13, LOXL2, PEX5, ADK, CPM, TCTN3, NFASC, RRS1, NADK, PTMA, IZUMO4, TMOD2, ZNF644, IRX6, C15orf61, DGKB, DDX25, BATF2, UNC5C, R3HDM1, MTPN, TSR1, ELFN1,
NARS1, TMUB2, GPR21, FUT1, SNRNP70, WDFY1, CYP8B1, RAP1GDS1, ECSIT, KLC2, TOR1AIP1, EHBP1, ZBTB16, SLC1A7, HMGCLL1, NYAP1, RDH5, C21orf91, DISP3, SFXN1, RUNDC3A, PLA2G6, UBFD1, ADI1, HJURP,
TRIM69, PEX5L, BRI3, SLC39A2, ICAM4, SLC31A1, LGALSL, PLD2, ZNF28, STYX, NPFF, BBS9, H4C1, MUC3A, BAG3, PHF5A, ACSL1, FAM181B, ZNHIT1, SSR3, SSBP3, IL1RN, PI3, CCDC91, SV2C,
ZNF527, SLC6A11, ZNFX1, COMT, LHFPL6, NEK2, CDC20B, LMBR1L, PEX11B, IGHMBP2, KIF5A, RGS14, ZDHHC24, ST6GAL1, CDH24, SLC7A6OS, LIN52, BCL2L12, BNIP2, RBP4, PRADC1, RAMP3, UNC45A, FAM120B, HTRA1,
SPAST, CNTN5, MTG2, PPP1R36, STX1A, EXD1, BTG1, SPOUT1, TP53I3, MUS81, MYADM, FGF18, SMIM20, FRMD4B, STAG3, CAPN5, PLSCR4, RPL38, KCTD2, ATP5MF-PTCD1, CUL5, PF4, HNRNPDL, GPER1, GPX2,
ILRUN, LIG3, CAMK2D, SMAD5, CAMK2N2, TGOLN2, BNIP1, MOGAT1, ATRN, SPAG9, ASAH1, ID3, NDRG2, IGHA1, TTL, TMPRSS12, SOX18, BCL6B, LYRM1, PRKACB, HOXB6, RWDD1, ICMT, DUSP15, C1D,
ZNF420, ITPKA, SPRR2D, NMI, LRFN4, PLSCR3, ABT1, ZNF584, MECOM, JPH2, FMN2, MED25, UBQLN1, PSMG3, PTRH2, TEX50, DOCK6, LARP1, ANK3, PDCD10, PDE4D, BANP, ST3GAL2, SS18L2, TMED3,
TEPSIN, PITHD1, CEP63, LGI3, BLTP1, LRRC19, FAM107A, SLC9A1, ZNF74, PKHD1L1, CEP128, LRRC71, CCDC97, NUP188, TTC38, TMEM97, TEX9, VPS26C, DTNBP1, APPBP2, ITGB1BP1, ALLC, DTNB, HNRNPH1, PPIA,
PNO1, GALM, ERC1, LZTFL1, GDF6, TMEM70, CHGB, SLC35E3, SEZ6, AGL, LAP3, SACM1L, MARCHF2, ENPP1, CHLSN, ARTN, IGSF3, SRSF2, SSR2, APLP1, ODF4, MAP1A, TYW2, CLDN16, MBTD1,
SPRYD4, ITGB4, ATOSA, FAM171A1, PAM16, SEC24C, ZNF843, MND1, SERINC5, RSL24D1, RBM23, PPP1R16A, SLC35B1, NXPE3, SLC15A1, DCUN1D1, HIP1, AKR1B15, EDA, C11orf87, GLRA3, DTWD2, TTC21B, CCR10, RPS8,
ATP5PO, NFKBID, PIP4P1, TRIM32, NT5M, UBL4A, MESP1, TOP2A, CATSPER2, C11orf71, ZNF512B, MAP7D1, TRBV9, CPLX2, SLITRK6, ZNF189, ITPK1, RNASET2, EFHC1, SALL1, BRD7, RSRC2, GLRX5, CRTAC1, ZNF573,
UEVLD, FOXI1, C3orf62, TGFB1, GTF2A2, CHRNA1, C2, NT5DC4, DENND5A, RAB31, ARHGEF26, TAC3, TMEM256-PLSCR3, SCO2, ZFAND5, CDC50B, SQSTM1, EEF1E1-BLOC1S5, TNS4, CPA6, PRR14L, NR2F6, ATP5PF, RPL5, BRMS1L,
FABP6, BICDL2, TMEM98, PFKFB3, SLC16A4, DAP, GTF2F1, TPD52L1, MBD4, GTPBP4, H1-4, NDUFC2, POGLUT3, PECAM1, PIK3R2, GARIN6, DNAJC5, PPP1R3B, F11, MEST, F5, RMP64, SCCPDH, MET, FABP3,
JKAMP, WRAP73, PFKFB4, NAP1L4, OPN1LW, PICALM, SLC4A1, SGK3, TRIM8, TMEM163, NRAS, CPLANE2, DNAJC19, GFOD2, ZNF701, TOR2A, HOXA2, MOV10, SELENBP1, LRR1, USH1C, ZNF354A, PLOD2, FLII, COL27A1,
TRNP1, RUVBL1, C19orf12, LEFTY2, IBA57, STUB1, DDAH2, ALOX12, MYRF, PINK1, SHLD3, PTPA, RNF145, MAEL, LGI4, CNOT7, PCIF1, KCNK6, KISS1R, PRKACA, RUNX3, SNF8, C8orf34, A4GALT, ARL2BP,
LRRC1, WDR45B, CA10, SDSL, FBN3, RLF, ASF1A, LCAT, NIT2, RND1, MAN2B1, ANKS3, SAMD5, HVCN1, ASNSD1, LAT2, C1orf105, B3GNT3, C8A, RHBDL2, ACSL5, GNPTG, SYT17, VGLL2, NAPB,
KLHDC10, INHBA, GABRQ, NTRK2, NUBP2, PATJ, MAPKAP1, ACY1, FNDC1, ANAPC2, CDK17, FGR, MTCL3, ZFP2, RIMS2, TMEM219, ECHDC2, RPL12, ESRP2, CHTF18, KCNJ8, ADD3, FUT2, PABPC1, FAM222B,
GRP, HBS1L, CFAP276, WASHC5, BPIFB2, DCLK3, DELE1, SOCS6, LSM1, HYAL2, VGLL3, H1-2, C2orf76, SLC50A1, STRN4, TIAM1, TRPC1, SLC47A2, MOB3B, PCYT1A, APOLD1, HAX1, GSK3A, CBX3, KCTD17,
FKBP9, DDX19A, ARL4A, SLC27A3, FLVCR2, SHC3, NUP214, STAB1, PTPRF, CD19, PTPRN2, HIGD2B, GTPBP2, RIC8A, PRR5L, ZNF302, CCKAR, MTCH2, ARHGEF15, TMPRSS6, ME3, WASHC4, HNRNPA2B1, CEBPZOS, MCL1,
POP1, GFRA3, DHDH, RPL8, RSL1D1, NAE1, CYFIP1, RUNX1, RNF39, PEF1, KLK1, ZMYND19, HPCA, HEXA, C6orf62, ZNF669, ZNF292, ACSF2, GPD1L, BRD2, HYKK, PURA, TMUB1, GRAMD1C, CEP43,
AMER1, MOSPD2, ATOX1, ABLIM1, RSPH4A, TENT2, RASD1, PARN, B3GALT6, FUT4, WDFY2, SEC14L5, DHX35, ELOVL2, METTL2B, KRT18, SLC12A9, MAPK10, HERC1, NBPF12, COG2, HELT, DMAC2, MYDGF, FAM237B,
SRP54, STRN, ZNF442, C1RL, TATDN1, GARRE1, SAE1, GAS2L2, SF3A1, SIN3B, KANK2, CCS, IGDCC3, ZNF197, SAR1A, SKOR1, ZKSCAN2, CNN2, ST6GALNAC3, DCAF7, OSBPL3, TMEM232, CAPRIN2, PTGIS, TMEM44,
POLE3, SLC11A2, MTA1, NONO, SRP72, TRAK2, TXNDC5, ANKMY1, HIVEP1, LTF, SCNN1B, MAPRE1, BTG2, RNF148, SETD1B, OTX1, PRMT7, MEOX1, CCDC180, C2orf81, FRMD6, XRCC3, MAPRE2, CPT1C, B4GALNT4,
HTRA2, ST14, FNBP4, MRPS28, GID4, TEKTIP1, KIAA1143, COQ3, TMCO4, FCF1, PRMT6, SLC26A2, CDHR2, ST8SIA4, PCNT, ZNF3, RERG, IFI30, DHX8, ODAD3, SYBU, RBM15, ENTR1, PDZK1IP1, ACAT2,
VIM, CRK, RSBN1L, SPP1, CCNDBP1, STX12, KSR2, CPAP, HS2ST1, CACNA1H, TRAF5, TIGD7, DMXL1, SRCIN1, ZDHHC8, NEK8, CDH15, CABP2, INPP5K, CATSPERG, RDH11, LZIC, SENP5, RAPGEF3, ARMC2,
ZNF514, SLC30A2, ADM2, DGKK, LRRK2, ZNF653, DDRGK1, AQP4, TENT5A, TPT1, EPX, GLIS2, STUM, CHMP1A, RASGRP2, TBC1D10C, ANKRD13C, NDUFS7, HSPA1A, IER3, ZNF585B, TRABD, ZFYVE16, RELB, RND2,
SLC35B2, UNG, LAMB3, GARS1, PRCD, ZC3H12C, EPHB1, SLIT3, ADSL, TNNC2, CHKB, TESC, ABCC1, HSH2D, ITGA2B, KIAA1958, DNAJC10, PIH1D1, HPR, TUBD1, FCHO2, MGAT5, CUL9, TRAP1, IRS4,
RUVBL2, TRAPPC5, PDGFA, STK17B, GIN1, USP40, EFNA2, JRKL, FAR2, SIGIRR, MT-ND1, SHROOM3, PRKAG2, RPP40, PRPSAP1, PTCH2, EPHX2, RIOX2, TTC6, EID2B, WLS, DCP2, SPIN3, NUP50, CC2D2A,
ERP29, ZNF25, MTHFD1, RPL28, C4orf36, SP5, OCSTAMP, PPP1R3E, CCDC126, SBNO2, ANGPTL4, FAM9B, E2F8, QKI, CELF2, LENG1, ARHGEF9, RFFL, GNAI1, C19orf33, LRP5, PSME3IP1, ZNF772, CXCL3, SYNPO2,
EEFSEC, IARS2, E4F1, ANKMY2, PIGW, METTL6, BAHCC1, GMDS, CRX, HS6ST1, CD63, PRPF4, EVA1C, PCDH9, PREPL, ARHGEF25, STX18, ARNT2, XYLB, NDUFA5, SYNE1, ETF1, FUOM, MADD, TST,
EFEMP1, PCSK1N, INPP5B, PROSER2, POC5, TMEM50A, BBX, ELMOD3, ZNF304, YRDC, TNNI3K, APOA5, ARLN, CD40, GRIN2C, PAXX, ZNF83, ZNF396, TADA3, ZNF140, SQLE, PUS1, KANSL2, MACROH2A1, FEM1C,
STK38L, TEX38, SH3BGR, TICRR, CEACAM8, RRAGA, KIAA0930, GPS1, C1QTNF8, PDF, COPS9, HOMER2, LRRK1, ITSN2, ULK4, EFCAB13, SLC26A5, ERCC8, REST, SPATA6L, RRAGC, NUCB1, BRPF1, AK5, MINDY1,
SELENOW, ZNF385C, SHB, DGAT2, RGS11, FGF2, PHB2, SPPL2A, RNASE4, ZNF169, ALKBH4, CARD9, GDF15, FNDC10, SPATA6, TNFSF4, HNRNPR, TSKU, FA2H, CACNG2, OPRK1, CLN8, TIGAR, NOX4, S1PR1,
INTS3, PITPNA, FKBP10, ZBTB6, CCDC178, RHBDL3, DYNLL1, FBXW4, PROZ, LY6G5B, FUS, LPIN1, HPN, MCTP1, DNAH9, KCTD21, SDS, HDAC4, NEURL3, PPM1N, FAH, UROS, PTGER4, GANC, URGCP-MRPS24,
TM6SF2, RESF1, TRIM29, TBX15, DLEU1, CARS1, EFCAB7, PLAGL1, ZNF503, PALS1, PRMT1, SLIRP, SIGLEC15, GRM8, LAMP2, GHITM, COL23A1, RSPO1, BRD3, TRARG1, TNKS, ZMYM3, RC3H2, EFCAB6, ACAA1,
IFT20, YTHDC2, SAPCD1, FAM50A, LGALS2, MNAT1, SLC25A33, WDR45, NGRN, FAM13B, DHRSX, MSI2, CHST6, MLNR, ASCL2, TMEM11, PGLYRP2, PRNP, ZNF529, GTF3C4, FTSJ3, RBIS, CHD6, NYNRIN, INTS12,
ACER1, GPR20, RIN2, NMT1, LONP1, SH3BGRL, AP2A2, BNIP3, PRR34, ZZEF1, ZNF706, HTR4, MT-CO2, CCNG1, YWHAH, LCN15, SEC14L2, MTIF3, RNMT, GNAT2, FAM219B, USPL1, TMEM177, ARID3C, SGSM3,
AFG3L2, PAX9, TYMS, CEP41, SNRPA, ENOX2, HTR1B, SRP9, MTOR, AMBRA1, RRM1, RLN2, RGS9BP, TMEM129, TVP23B, CA9, CLEC4F, CRHR2, BCAM, PFN4, ZNF783, VSTM2L, CYB5R5, KMT5B, SLC38A6
